Organism: Escherichia coli K-12
Source: iModulonDB, PRECISE 278
Method: independent component analysis of RNA-seq profiles; genes with weights of opposite sign move in opposite directions

Genes (40):
- ubiU (ubiquinone biosynthesis protein UbiU): weight +0.243
- nikA (Ni(2(+)) ABC transporter periplasmic binding protein): weight +0.209
- ydjX (DedA family protein YdjX): weight +0.184
- bidA (dethiobiotin synthetase BidA): weight +0.175
- ompW (outer membrane protein W): weight +0.173
- grcA (stress-induced alternate pyruvate formate-lyase subunit): weight +0.166
- ttdR (DNA-binding transcriptional activator Dan): weight +0.161
- feoA (Fe(2(+)) transport protein A): weight +0.133
- nirB (nitrite reductase (NADH) large subunit): weight +0.128
- narK (nitrate:nitrite antiporter NarK): weight +0.127
- bssR (regulator of biofilm formation): weight +0.123
- ydfZ (putative selenoprotein YdfZ): weight +0.121
- napF (ferredoxin-type protein): weight +0.121
- yhcC (radical SAM family oxidoreductase YhcC): weight +0.115
- ynfE (putative selenate reductase YnfE): weight +0.114
- ydjY (4Fe-4S ferredoxin-type domain-containing protein YdjY): weight +0.114
- focA (formate channel FocA): weight +0.113
- ubiV (ubiquinone biosynthesis protein UbiV): weight +0.109
- dmsA (dimethyl sulfoxide reductase subunit A): weight +0.103
- yjjI (DUF3029 domain-containing protein YjjI): weight +0.100
- yecH (DUF2492 domain-containing protein YecH): weight +0.098
- iscR (DNA-binding transcriptional dual regulator IscR): weight -0.094
- napD (NapA signal peptide-binding chaperone NapD): weight +0.093
- fdnG (formate dehydrogenase N subunit alpha): weight +0.092
- cdgI (putative c-di-GMP binding protein CdgI): weight +0.092
- b4582_1: weight +0.092
- nrdD (anaerobic ribonucleoside-triphosphate reductase): weight +0.088
- ynjE (molybdopterin synthase sulfurtransferase): weight +0.085
- narG (nitrate reductase A subunit alpha): weight +0.079
- hypB (hydrogenase isoenzymes Ni(2(+)) incorporation protein HypB): weight +0.077
- ycbJ (putative phosphotransferase YcbJ): weight +0.068
- nikB (Ni(2(+)) ABC transporter membrane subunit NikB): weight +0.068
- feoB (Fe(2(+)) transporter FeoB): weight +0.067
- hybO (hydrogenase 2 small subunit): weight +0.065
- aspA (aspartate ammonia-lyase): weight +0.064
- frdA (fumarate reductase flavoprotein subunit): weight +0.064
- abrB (putative regulator): weight +0.062
- dcuC (anaerobic C4-dicarboxylate transporter DcuC): weight +0.060
- nirD (nitrite reductase (NADH) small subunit): weight +0.059
- yfcC (putative transporter YfcC): weight +0.057

iModulon: Fnr
Regulator: Fnr
Function: Anaerobic response
Category: Energy Metabolism
